sister chromatid cohesion
Candida tropicalis MYA-3404, Gene Ontology annotations

The cell cycle process in which the sister chromatids of a replicated chromosome become tethered to each other.

Identifier: GO:0007062
Synonyms: cohesion-mediated DNA tethering
Parent terms: is a cell cycle process; is a chromosome organization
Aspect: biological process
Evidence codes: IEA electronic annotation

Genes annotated directly (3):
- SMC1 (cohesin subunit): acts upstream of or within, IEA
- SMC2 (condensin subunit): acts upstream of or within, IEA
- SMC4 (condensin subunit): acts upstream of or within, IEA
